Organism: Homo sapiens
Source: Harmonizome dataset HPA Tissue Protein Expression Profiles (part 2 of 2)
Set type: tissue
Association: protein-tissue associations by differential expression of protein across tissues
Measurement: protein expression by immunohistochemistry

High expression, continued:
PILRA, TGFA, ZNF780A, ZNF780B, CSRP1, CSRP2, ZNF691, SRSF7, SUDS3, TSLIG3B, ODAD1, KRTAP24-1, MAML3, CCDC171, PLCD3, ZNF71, KDELR1, ARHGAP30, ZNFX1, FAM131A, DCAF12L1, IFNE, ANKRD24, PDSS2, LYPD5,
NUFIP2, ASRGL1, INPP1, AEBP1, KRCC1, C6orf118, XG, FOXC1, KIF5C, LTB, TUBA1A, SP100, IFI30, RBM12B, HAUS2, CCIN, KCNAB1, MAN1A2, FAM222B, TTC39A, NPHS1, PDRG1, NHERF2, CCDC70, NAGK,
ACVR1B, CTTN, LEKR1, CD1B, NUSAP1, ZBTB37, STARD8, TRAK1, ZNF227, PRICKLE3, TIMMDC1, TRAF3, NBAS, SCGB1D4, BAIAP2L1, RCOR2, UBE2L3, RAB11A, SAMD3, TOX3, ERICH2, PCBD1, MMP26, ABHD5, DMAC2,
PHEX, NLK, SKA3, FRMD7, MMUT, RIOK2, ATP8B1, RAB3IP, KRT9, CASP8, BOLA1, WDR83, TAF8, COMMD3, NDE1, M1AP, SPICE1, CHRDL1, DPYSL4, PKD2L2, PXDC1, GOSR1, AFTPH, IFNAR2, ZNF256,
OLFML2B, CDK14, ASS1, STRN4, MDGA1, VAMP7, APRT, MAGEA11, LINGO3, SHANK2, LRP12, TFB2M, NEU1, PDE11A, DHPS, HIKESHI, BAIAP3, BLTP3B, OR51M1, EFCAB12, CENPBD1P, ACSF2, TENM3, SLC29A2, SPNS1,
NMD3, FLJ20712, CREBZF, MAFF, RNF207, CCNI, LIN54, AREG, PRDM12, NFU1, RNF6, GFRA1, LCLAT1, TOR1AIP2, USP48, OSBP, KRT7, PRR13, FMC1-LUC7L2, TSR1, FCRLA, EXOC7, NUDT12, TELO2, PDE9A,
PRKCSH, DDX51, LOC100129603, ZNF346, HHIP, MRI1, MLST8, SEPTIN6, SEPTIN11, MARCHF3, RAB2A, CPM, PKDCC, SEPTIN8, CFAP206, RCC1, SIRPD, PLEK2, LGI1, BUB3, RMND1, TSPEAR, ACSM3, PODNL1, POMP,
PRAME, VTCN1, TENT5D, ASB2, GPX8, KLHL8, ATP8B3, KLHL38, CILP, RNF215, EFHC1, PGBD2, SRD5A3, EIF4H, FUOM, EXOC2, RELL1, PGCKA1, ARMCX3, ATP8A2, PRXL2B, CFAP65, PFDN5, BBS1, NFS1,
PKMYT1, COA1, ARHGAP6, GHDC, ATXN2, CASP5, LMO2, FAM86B2, FAM86B1, EEF2KMT, MIR4640, IBA57-DT, EAF2, ZCCHC2, NAA80, NT5E, TNFSF14, DCAF12L2, RAB25, ZNF790, ARK2C, CELF4, CYB5A, SMYD5, SHMT1,
LRRC75B, PKHD1, C5orf52, AKAP10, RWDD2B, NEDD4, DNAJC17, RGS16, CAPN2, COX4I2, MYO6, GALNT12, ARFRP1, FNDC9, CNOT6L, RNASEL, ASIC5, ESYT2, ZNF507, CLIC6, POFUT4, TRIM15, ADORA3, COL6A5, TMEM71,
ZNF653, KNTC1, RASSF4, GDI2, GARIN1B, ZNF420, DUSP22, SEPTIN9, AGMO, ZNF532, CMPK1, LCA5, FOXP4, APBB1, KYAT3, APOBEC3C, GJD2, MGAT3, LYZL4, NLRP9, GABRP, FCRL5, FBXL8, ZBTB5, PTPDC1,
STX12, NOP16, SUGCT, TTC12, CLCN5, SLC52A1, TMEM150A, AFF2, KRTCAP3, LARS2, POLD3, AP2B1, PIP5K1A, KRTAP25-1, MIEN1, PRR15L, SFTPA1, ZNF266, SAXO2, GZMA, GCHFR, OGA, LDLRAD1, PLEKHA6, ECH1,
TCTN2, SPATA6, ATOSA, UACA, CCDC150, RSPO1, ST8SIA1, CNIH2, FHOD3, AQP1, TEKT4, SNX4, NOP58, CAPRIN2, PHYH, ST8SIA5, MAP10, SYT14, SIL1, CNTFR, CKAP2L, PPDPFL, RNF26, GOLIM4, SLC4A10,
TSPYL4, KRTAP8-1, CCAR2, BUD23, FSAF1, LARP1, GJB2, GRIN2D, RAB14, RRP36, MTHFSD, MON1B, B3GNT5, RAD54L, IFNLR1, HAUS3, RTN1, TBX18, GAS1, ANKS1A, MAU2, PTAR1, GLRX5, GYS2, ARID1B,
PHLPP2, APAF1, MAPK1IP1L, HSD3B7, MAT2B, C15orf32, RBM11, LIPT1, PEX26, CEACAM4, LAGE3, DEFB108B, DPM1, CPN1, RNF150, TTC17, VEGFB, PHLDB3, MRPL47, CXXC5, TM2D3, ROCK1, SRSF9, TMEM209, SLC35B4,
FAM229A, COA6, CRTAP, MYO1H, PHRF1, FAM216A, JPH3, KIAA0232, ZNF583, ARHGAP29, SLAIN2, PDLIM1, PTPRN2, CTNNA1, PJA1, TMCO6, CHCHD4, KAT6A, CTSB, CTNND2, HPS6, XPOT, MAN2B1, H2AP, PAFAH1B3,
WRAP73, SLC35B3, ABCC11, GRB10, NOA1, SLC25A3, DEPDC1, GULP1, SPDL1, HPF1, TADA1, ITGA6, VPS33B, MAGEB17, LARGE1, UQCRH, DEFB131A, MVK, DCHS1, MPHOSPH8, GSDMA, ITPRIPL1, RAD21L1, SCUBE1, HRNR,
CYGB, CA2, CFAP20, CACNA1B, CHMP2B, PCP4, HGSNAT, MIER1, CTSA, CAPN13, SFMBT1, SLC4A8, ATP7A, CA4, FETUB, TMEM64, HCFC2, TRIM22, LMCD1, TTC39B, NSUN2, YOD1, ALG13, LRRN2, FXYD6,
SDHA, DGKQ, ASGR1, CYP2E1, IARS2, KCNJ13, CATSPERG, PRMT7, ARPC1A, VASN, APLNR, KIF3A, MRPL10, TFG, A1CF, PLCB2, NEURL1B, SFT2D2, ATG4A, DCAF17, PNPLA3, CCL1, PLEKHA4, CLRN2, PET117,
SCIMP, SPZ1, C9orf78, SLCO4C1, PCCB, GJB5, TSEN2, GLG1, RABGGTA, SLC25A12, RNF113A, COG1, NDUFA8, MTMR14, TBCD, CAMKK1, BSCL2, TRAPPC12, DOK7, CAPN5, DNASE2, SMPD4, GUCA1C, SRM, DHRSX,
NMT1, RPL21, DPF2, LOC151174, TRAM2, MNMIP1, CHSY3, ALKBH4, PDZRN4, CDH3, CXCL12, ACAD9, TRANK1, SERAC1, ASNS, SLC25A25, PSMD5, MYLK4, POGK, CHRM3, PRSS40A, ZNF445, EIF6, CKAP5, MIEF1,
TAF4, ACTBL2, DTNBP1, WDTC1, EIF4EBP2, WNT7A, NCBP1, TYW3, SH2D3A, DNAJC24, WDR3, DNAH8, NANOS1, TAC1, ACOXL, RPS2, CTDP1, GJB1, MCAT, CIB2, INTS6, NDUFAF3, PTDSS2, TANK, PLAAT5,
PSMD7, GPSM2, LMO7, GATAD2B, DHODH, RIPK2, RASA3, CEMIP, CRP, ZFP90, SLC15A3, CIP2A, ZNF7, ST3GAL4, CDC25C, LZIC, PIDD1, SMLR1, PRG4, ABHD16B, GALNT5, PPAT, NFRKB, IL1RAPL1, RPS20,
TMEM202, SENP8, TMBIM6, DOCK6, ABHD3, PRDX2, NPIPB11, ZNF454, SLC39A14, KLHDC3, PHF19, IL22RA2, ENAH, FHIP1B, ZBTB7A, SRPK1, RASA2, DFFA, PUSL1, TMEM196, LARP1B, TMEM151B, PLCXD2, ZBTB45, AGPAT2,
MAT2A, KRTAP23-1, PDAP1, SUPT4H1, ATP11AUN, SLIRP, UGGT1, ZBTB7B, RHBDD1, FREM2, RPF1, SPATA2L, RINL, STAC2, WDR27, PRKAB1, DRC4, IFFO2, GPR88, PHF12, CCDC28B, THAP6, ATRIP, PSMD6, LINC02907,
KDM1A, LRBA, ZNF816, LDHAL6A, DSE, ADPRH, FNDC4, ERC1, CCT6A, ESD, VAC14, HOXB7, E2F4, FANCL, CEP170B, AQP8, IDH3A, MAP3K7, ADCK1, RNF217, CTSV, PAX9, BLTP3A, SSC4D, ARHGEF11,
NAMPT, TGFBR3, ETF1, IRGQ, NOMO2, GLT8D1, BCAS4, LMF2, TCEAL8, OLR1, GTF2IRD1, WDR33, ARAP2, DSCAML1, PIGH, OSBP2, ZNF34, KCNH3, ZBTB49, DYNC1I1, PRODH, PIK3CA, YPEL4, TDRD7, TULP3,
ZNF200, MST1R, ELP5, GPR135, IL27, CAMK1, LRATD2, PGGT1B, PLK1, PSMG1, WDR7, HRAS, DTNB, HACD3, ZNF318, TRNAU1AP, LGSN, RGS22, TMEM215, CRISPLD2, LOC102723788, MED1, GPR156, GINS3, FEM1A,
TRABD2A, TRABD2B, NOMO3, SPINK6, IPPK, TMBIM1, CAPN8, MKS1, RUVBL1, CLEC11A, CNOT12, MATCAP1, HBD, P3H2, ZNF596, EDEM2, RNF44, PCBD2, BTBD1, LAMA1, EPCAM, C11orf96, SMAGP, PTPRT, MTARC2,
ARAP3, ANKRD34B, AHSA2P, GATD3, VDAC3, TRAF3IP3, IL7, CALM1, DIS3L, NPIPB3, NPIPB4, CD274, USP54, PTH1R, WDR75, PIGR, NTPCR, ARLN, BPHL, MSANTD2, CANT1, MEIS3, MCRIP1, LIF, RAF1,
NEMP1, MRPS31, TYW1, SEPTIN10, PLEKHG1, HBE1, HBG1, CASS4, RTTN, DERL3, DNAJC13, C2orf76, CRBN, ANKHD1-EIF4EBP3, ANKHD1, STARD5, PPP2R2B, TCIM, ESRP2, DOK1, ICA1L, YPEL1, YPEL3, YPEL2, FAM153A,
FAM153B, RNF141, FBXO44, PADI3, RRAGC, HSPA12A, NHSL3, ARHGEF37, AMN, B4GALT2, SYTL2, TCEA1, HEXD, MTHFD1, CCDC47, HLX, RAB41, ATP5MC2, THAP2, KLC4, ARL10, SPIN4, SDHAF4, NHLRC3, ATP1A1,
EPHA1, GLT6D1, DIO2, BDH1, NAT1, STRAP, MCMBP, LOC102724054, STAMBP, AGR2, UBXN6, MAPK12, B3GLCT, TMEM41A, RFNG, KCNA5, PLXNB2, GIGYF1, CCNT1, QDPR, ASL, FXN, RBM39, PORCN, RPL4,
METTL27, RGS4, SPATA20, LDHD, HOXC5, NEDD4L, PCBP1, C16orf54, LEPR, CDC27, KRT24, PPL, SIAE, C19orf25, NKPD1, KLHL17, SLC26A10P, TRMT10A, SRR, LRRC34, IL17RC, MAGEA1, MPP3, HOMEZ, OR5T1,
EDC3, TMEM176B, DMRTC2, SF3B4, ZNF526, ZFP14, NDUFA2, FAM107B, SORD, OSTM1, MAPK9, PAK2, SLC5A12, PDK2, SLC9A1, SNF8, PPP2R5B, COQ8B, IGF1R, AGA, ABHD14A, ADAMTS9, REEP4, LY6S-AS1, PLEC,
HOXA11, ZNF627, CALN1, EPS15L1, GDF6, ATP5F1B, LDB2, ZNF649, ACTG1, CSTF1, TRPV2, ABCG8, KLHL18, BABAM2, DDIT4L, DRG2, IDO1, MMAA, TOR1A, SMAD9, RNF111, STUB1, PTPN14, EDEM1, GNA15,
COMMD10, ABCB1, LIG4, PIWIL3, DPYD, ZFYVE19, ISG20L2, PRY, PRY2, SNX10, ARL15, ADAT2, MT-ND1, TLR3, NPIPA5, NPIPA7, NPIPA1, NPIPA3, C14orf180, ZNF345, NUP133, LOC102723826, CCNG1, SUB1, SORBS3,
SLC8A3, MFNG, TMEM125, FRMD1, SLC9B2, RAB44, COX11, SLK, CYP7B1, BCL7A, ZNF282, CTNNA3, SPRR3, ZNF84, KIF17, ZNF157, FIP1L1, CDK6, KCNJ4, DAPL1, ALK, DACT2, TNIP3, ABCB8, MAPK15,
BARD1, STXBP5, GPR132, UNC5CL, AMDHD1, ADRM1, PTPRK, TADA2B, AANAT, COQ7, MIR3620, GREB1, SGK2, CNGB1, GPC6, EFNB2, RNF20, AJAP1, PES1, PPA1, THNSL2, TPRN, ANGPT1, NT5M, SPAG16,
PRPF6, MT-ND3, RNF149, PLEKHG4B, CAMK1D, WDR54, YIF1B, BLTP1, AMPD2, LRSAM1, ZC3H11D, METRNL, GK5, STRA13, ERP29, ZPR1, XAGE3, SS18L1, DHX36, UBE2M, FKBP3, PPP4R4, GRM5, OVCH1, LOC102723386,
EXOC3L2, BBS5, SRCAP, ADAMTS4, SLC25A33, SSX2IP, GPNMB, HAO2, GLT8D2, CCDC68, MIR9-1HG, ZXDB, ZXDA, PLEKHD1, TBX19, OR4X2, TSNAX, ITPKA, GPR162, NR3C2, SLC39A3, PRADC1, FNTA, GLRA3, TRPV1,
SHPK, ZBED8L, ZBED11, CDK16, PFN4, PTGR2, UQCC3, SULT2A1, NRG2, AXIN2, FHL2, CDKN2D, MRPL23, ARL8A, CDH6, ITSN2, MRPL50, MCTP1, SLC16A9, SCN2B, OR10Q1, TRIM58, ZNF333, EXTL2, OAT,
CGN, ASIC2, KCND2, TENM1, TRO, SIRT4, LCORL, EIF2B3, WDR53, C6orf47, SLC6A15, GSC2, NT5DC4, GLRX2, ZNF662, COG7, IFNAR1, MOGAT1, WHAMM, SLC24A3, PITPNC1, CDRT4, NUBPL, SPATS2L, PECR,
RELA, MYDGF, AASDH, RSF1, ADAM8, CECR2, AGPS, HSBP1L1, USH1G, TSPYL5, HPGD, RDH13, SLFN5, TSR2, PRKCD, HGS, SH3BP1, NRDE2, MYOM3, SETDB1, FRS2, AFP, EIF5, TMEM74, ARHGAP22,
SLFN11, FAP, FJX1, SSR3, PAOX, CLIP3, HDDC2, SLC9A9, TSEN54, ZNF860, EVX2, ZNF667, HDHD5, PRKAB2, PROSER2, TTC24, ADAMTS19, NDUFV3, QRSL1, HEXB, FBXO43, NSUN7, STK11IP, STEAP1, POGLUT3,
U2SURP, DRC11, SPAG9, EDDM3A, ZNF232, GPR62, EML4, DEAF1, GIMAP8, TMEM41B, SLC13A2, FBXO7, SLC26A4, FUNDC2, CD2AP, ZNF781, CHMP7, UMAD1, OSTN, HSDL2-AS1, TXLNA, SERINC5, GMPR, NXF5, SNRNP25,
MS4A6A, FGD5, TRIM44, KCNJ10, FZD10, PTPRN, PMM1, C2CD2L, ENPEP, CYCS, KLRC3, VPS13C, ADAT1, BAP1, ATP13A2, MIPEP, CREBBP, PPP2R3C, SACK1F, GPR173, PCDHGA8, PCDHGA2, PCDHGA3, PCDHGA6, PCDHGA7,
PCDHGA4, PCDHGA5, PCDHGB2, PCDHGB1, PCDHGB7, PCDHGB6, PCDHGB4, PCDHGA11, PCDHGA12, PCDHGA10, PCDHGC3, PCDHGC4, PCDHGC5, PCDHGA9, CHODL, MICAL2, THRSP, MRPL20, SLC66A1LP, NRROS, DNM2, TIGD6, ZFAND1, RPP30, CABP1,
CLPSL2, TRIM23, DHDDS, KDSR, RAB3GAP1, TMEM17, PCNX2, PEBP4, FANK1, MRPS24, GRIN2C, KIAA0753, ZNF513, SYT4, TBCA, CRYZL1, POC1B, UNC5B, SDHAF2, HID1, PLEKHA3, OTUD5, HCRTR1, AQP11, GADD45GIP1,
TRIP12, LAMTOR2, ZIK1, SLC6A6, USP15, KCNH6, ANKS4B, KRR1, WDR90, ST6GALNAC6, CATSPERB, MGAT5B, LZTS1, AEBP2, SMC1A, THAP12, RALB, UNC13C, DDOST, MAOB, SULT1C2, ZHX3, STX2, NIPSNAP1, TSKU,
POLR1D, PC, GRB7, THBS1, PREB, RAB12, EBAG9, AP3M2, PARD3, PKP4, TTC32, CT83, ADI1, PPWD1, TGFBRAP1, KRT8, GLTPD2, NUDT19, ADAMTSL5, LOC100507670, MAB21L3, MSRA, WDR64, PPP1R9A, EIF5A,
CRK, ANKS6, DUSP10, APOL5, DHRS7, BTNL2, CFAP36, CIAPIN1, ANKRD30B, PLD1, KIAA1755, ELOVL7, CPLX4, TPCN1, TERB1, SLC38A6, MBOAT2, IPO13, HIGD1A, PINLYP, BBS9, SRRM3, ACAP2, IL17RD, UBA3,
MAN2C1, HEMK2, ZNF322, PCGF1, FUT6, FUT5, FUT3, MAS1L, MAP3K11, TMED2, CILP2, NDUFA13, POU5F1, GP2, EIF3C, REXO4, INKA1, GASK1A, PSKH2, TST, NLRP13, TIGD3, SCN4A, IFT20, MUC5AC,
TMTC1, PIK3C2A, CDKN2C, RAB11FIP3, SKA2, NBL1, ETFBKMT, PLP1, MTNAP1, TREM1, FAM9B, MRPS28, MYADM, ZC3H14, UGGT2, CELF3, CNNM3, ZBTB48, MBOAT7, PIH1D1, LPCAT4, OSCP1, NLN, CTTNBP2NL, PROM2,
PAXX, CA10, MRPS7, PNISR, NSUN6, SZRD1, RAB20, NEXN, GPR137C, CERKL, ACSS3, NHLH1, SRMS, AFAP1, EFNB1, POMGNT2, PRDM6, P4HTM, SH2D5, SLC41A1, B3GNT9, SYMPK, ZNF296, CHRNB1, CLDN9,
CLDN6, SYNJ1, NDUFA5, RITA1, TIMM44, DSCC1, ZNF394, GNAI3, SLAMF9, MSRB1, SAYSD1, EIF3K, NUP43, PCNT, ARFGEF1, RHOBTB3, ELSPBP1, MRAS, LONP1, FAM89B, CD300E, CTAGE6, LACTB2, ANXA5, DNA2,
MYO1A, VIPAS39, LRRN3, MTA3, CASP6, OR4C15, BCHE, GPX3, PCSK5, SLC25A21, BTN2A2, AKNAD1, N4BP1, KATNB1, WTAP, CEP15, ATP8B4, LHX6, RNF175, ADIPOR2, CTU2, TRH, RADX, AASS, DCAF4L2,
ZNF592, SYT17, HAP1, ACADS, LARP4B, NCKAP5L, PLOD2, GPAT3, TRIM4, LIG3, DYNC2H1, ITGB6, ALDH1B1, POLR3A, PARVA, COPA, TIPRL, RPL13, ZNHIT1, REPIN1, RGS17, RPS6KA3, RAB11FIP5, WSCD1, UPF3B,
CHCHD2, CREB3L2, GRWD1, SPDYC, KIF2C, ZNF324, ABCA13, MEGF10, PTGER3, C4orf36, SLN, MYO3B, DIPK2A, C18orf32, COL20A1, EPS8L2, LOC102725520, U2AF2, GTPBP6, PLXNA1, ROCK2, ADAM32, MARVELD2, SERINC2, VMO1,
BAX, SERPINF2, GPALPP1, FAM222A, ZNF530, UQCRQ, DPPA3, CCDC158, NARS2, UQCC4, HSD17B8, C1QTNF9, C1QTNF9B, ERG28, AKT2, OXER1, TANC2, RICTOR, FAM13B, MANSC1, ORAI3, P4HB, FOXRED2, RPRML, MPL,
CRYBG1, LYSMD4, STK38L, MRS2, DTNA, LOC101928239, TGFBR1, ERMAP, DUSP12, NARS1, COPB2, IL36R, ZNF717, ANAPC16, LRRD1, SLC25A1, OTOF, MRPL35, USP47, SYPL1, KEL, SLC11A2, RTP2, PIPOX, EMC9,
FADS2, KDM4E, RAB21, HEATR6, TMEM39B, CD101, AGO2, CAMSAP3, CLEC18A, CLEC18C, PPP1R11, ZFHX3, ZGRF1, DEPDC4, PLAC8, KCNF1, NAV2, KANSL1L, MICALL2, ATRX, RALY, ATXN2L, CBLL1, GRM8, MGAM,
AK7, LTAP1, TBC1D12, USP9X, PRKAA2, BRME1, CIMIP1, RSPH14, SH3BP2, SUSD3, COX5A, EMX1, CLIP1, TRADD, TMEM176A, BRWD3, APPL1, IKZF5, SLCO5A1, MIR224, MAPK13, EGR4, MPPE1, RSPH9, TRUB1,
LMTK3, OBSCN, SPATA31F1, SLC26A2, CALCOCO2, NYNRIN, CTAGE15, USP21, DCUN1D3, NYAP2, NDUFS4, FLVCR2, CES5A, CBR1, UCP2, KCNA6, DNAJC22, NUDT17, VAPA, GCNT2, FXR2, PPIE, ZC2HC1C, MYG1, PPP1R16A,
ITIH5, KIF14, LRRC39, PRPF3, MARS1, CCDC160, PPARD, TMEM127, ZBTB3, ZSCAN12, ALDH6A1, SEPHS2, CERS4, AKAP8L, KRABD5, C10orf120, LARP4, DMTF1, TMTC2, TM9SF4, TENT4B, OR52E2, FAM178B, FXYD7, ARPIN-AP3S2,
VAPB, ALOX15, CRYBG3, PDZRN3, JAKMIP3, PSIP1, PLPPR4, CCDC140, PRR7, ZDHHC15, TTI1, ADD2, KLHL13, KLHL9, TTLL12, AURKC, LRP5, KMT5B, MME, OAZ2, IPO5, HNF1A, TMX2, TASP1, FHAD1,
STKLD1, DNALI1, RTRAF, NSUN5, APPL2, AP1G2, RWDD2A, UNC50, FGFR4, TAF1D, RLF, DCAF11, DDX46, PRR25, EIF3CL, PTTG1IP, TRMU, ARMC3, PARP8, GNPTG, RAB30, TMEM138, ABI1, VDAC2, FBLIM1,
UTP25, ZNF428, ZNF615, ARRDC4, INTS11, ZNF570, SPCS1, UBR3, GNG12, RBMS2, KLHL3, AP1S1, NELFA, TRPA1, SERPINB1, FBXO33, CDH17, TOM1, KPNA7, ALKBH1, TCF25, ELF3, DRD1, PSMA7, PLD4,
ANKRD34C, ZC3HC1, POLR2A, IYD, GTF2H1, SIPA1L3, TPP1, ATXN7L1, C1orf185, MAP3K13, FCHSD1, ACAT1, FAM78B, ZNF862, TRIM68, GTPBP4, PATL1, C5AR1, TMPRSS3, HDDC3, TRAF6, DMAC2L, ANKRD39, KIAA1191, NLRP4,
ZBTB20, TMEM266, TCP10L3, ADGRF4, CHPT1, EIF2S2, ATG16L1, CRH, TRIP4, SLC2A7, HSPB1, ANO10, AKR1C3, PVRIG, LYG1, INPP4B, NPR3, RHOH, SSH3, RETNLB, HIGD1B, KHDRBS3, SALL1, FZR1, BBS4,
MX2, HK2, HCN3, HSPE1-MOB4, GRIK2, DEDD2, DHX38, PPP1R12C, SMIM24, TBC1D19, SAMD4A, C2CD4B, CNPY2, CSRNP2, ILDR1, RGPD1, PDCD7, FIS1, OXSM, TSEN15, GJD3, GALNT7, SLC25A20, CRYM, SPATA31H1,
CYP2R1, C7orf25, GABBR1, MFSD2A, SACK1G, VPS28, LIPT2, ID4, CHCHD6, RASD2, WDR72, DDO, MTCH2, DOCK11, SARDH, IL1R1, C21orf140, FIBP, OR1S1, OR1S2, SCAMP4, FYB2, NR2F1, TDRD9, TMEM26,
S100Z, DRC12, BTN3A3, PIWIL4, MAGI1, UNC93A, GARS1, GTF2F2, CCDC134, ASXL3, SHISA6, FSTL5, CEP19, THEM6, TOGARAM1, FNDC3B, TSPAN33, CBR3, SLC25A17, TTLL3, SRGAP1, PLEKHH3, HEMK1, SLC26A6, ELAPOR2,
ATP5PD, KLHL30, SLC38A7, MSRB3, HOXA5, PEAK1, FAM162A, FLII, AK8, DARS2, SPRYD7, RELCH, OR2D3, FAM217A, ACOT6, ZNF837, UTRN, ZNF224, TXNDC11, ZNF461, SRP19, CNTN5, RTN4RL1, MGC34800, MAGOHB,
REL, CNOT9, NADK, ERGIC1, FFAR4, ITGA3, RFPL4AL1, RFPL4A, LSM6, MCUR1, C1orf94, HBS1L, PA2G4, INIP, ABCD3, EDN2, RNGTT, PHF13, GTF2H3, MAGOH, LCN8, CCSER2, GDNF, KLHDC8A, KATNIP,
ATP6V1A, PEX2, USF3, NPM2, THNSL1, TRPM2, CYSLTR2, PNRC1, YAP1, PIK3IP1, IGSF1, SSR1, CDC20B, C2CD3, ASCL3, CIBAR1, NQO1, CABP7, PMF1, GAL3ST4, UBXN11, EFHD1, TTPAL, MED24, VSIG8,
TRIM38, NINL, ABCG1, C1orf116, NAXD, MSANTD4, TOMM20L, PCYT1A, PLEKHM2, LAMP2, ABTB1, ATP6AP1, CPLANE1, DNAAF1, CDAN1, SERTAD2, CTSE, HDIP1, TBC1D4, ALG9, IRX6, ST7, NAPRT, LRRC28, NELL2,
SGSM3, SLC6A13, DGCR8, NCAPG2, SLC22A23, AP2M1, SLX4, LINC01558, PSMD2, PRKG2, HDLBP, UROD, NUP58, PDIA4, GSDMD, PPP1R12A, PLEKHM1, PINK1, ASCL4, KCNJ3, CTSF, SLC15A1, CEP89, PCDHB6, ABCB9,
CARMIL2, ASTL, CHST8, DPP3, C17orf75, CCDC17, PRRC1, SLC44A3, HNRNPLL, SCAMP3, BAG1, COPS9, GM2A, FOXD3, ULK4, ZBED4, KCNH5, BRWD1, LRRC14B, TNFRSF11A, SELENOT, TSTD1, SLC26A1, CENPB, CCDC61,
GALNT1, SUSD5, ANKRD18A, CHRNB3, MEN1, PPIL4, VAV3, SHISAL2B, SNRPD3, MAST2, CDH26, SOWAHB, GPR78, DMTN, ZRANB3, KCNMA1, RPS14, EEF1AKMT1, CNNM1, EPS8L3, HIBADH, SYNPO, ETV3, TMEM255A, TRPM7,
MCU, ZNF354A, ANKRD18B, VEPH1, RPF2, PPID, NDST3, MED18, POM121, ERI3, ZNF569, MTMR10, ENKD1, OGFOD3, SLC30A1, GGN, RPL23, ANP32E, UBQLN1, LINC00254, CACNA1D, LIMA1, TRAPPC3, FIG4, RAB27B,
SERTAD4, OCLN, ITGB1, FGFR1OP2, GGH, MTFR2, CDC42BPG, NKAIN1, CST9, POLR2H, SHISA4, ZNF830, UTS2B, P2RX2, DST, EFCAB3, RIC8B, KCTD20, ENPP4, STARD10, TM2D1, CLDN7, FDFT1, UFM1, XPNPEP3,
SLC1A7, SLC16A2, SLC66A1, TMEM171, ACAP3, HTR1F, LRP5L, TP53BP2, UBD, ARL6IP4, LINC01620, TMEM229B, OR4C3, SIRT3, ADGRF1, STRADA, CALM2, IRF7, NIPSNAP3B, SYT9, XKRX, SPON2, PLD2, SPINT1, NIN,
ZC3H7A, CHML, ADARB2, MMACHC, ENPP1, SLC22A24, MIR1915HG, CMYA5, PLPPR5

Low expression (119):
ATP2B2 ODC1 RNF148 NASP SH2B3 RAE1 MAPK1 RAG2 BMX FASN PTMS DOCK1 CNKSR2 LTB4R2 XAGE1B CYB561 PSMB4 TIMM8A TIMM9 LRRC2 ELK3 STMN1 CD9 RGS19 HK1
FMNL3 APOE MAK16 OCSTAMP CRYBA2 TRPV4 LAMB3 MOB2 EIF2AK2 FER WFS1 KCTD7 ZDHHC17 SIRAL2 ABTB2 LFNG OR2T11 ARL6IP6 CHAF1A PLPPR3 PRKACA NFKBIL1 SAPCD2 GPC1 NXPH1
MSH6 TXN TMX1 SIRT1 LRRC74B FTH1 FTMT ANXA6 IL5RA PRTN3 BAG2 ATPAF1 GRIK3 SIX2 MAFB CTXN2 SETD7 ENDOG SLC1A4 SULF2 TACC3 OTOP2 L3MBTL3 ATF2 C1orf216
LMNB2 BMS1 TOPORS SPEG KANK2 ABHD4 MRPL32 TMEM47 HSFX2 TBC1D2 SPDYE4 RRS1 ATF6 BNC2 ALDH1L2 LSM14B PRR11 RPS15 RAPGEF4 USP1 WT1 SEMA3F JAML TIGD4 GLCCI1
PM20D2 LOC100996919 C14orf119 THAP7 CCDC106 LUZP2 MRTO4 CRTAC1 MYNN ZNF550 SLC75A1 NEUROG2 MAPT MRGPRE PTS SH3BGRL KIAA0513 VPREB3 PSMD8

Gene list: gallbladder
A small, pear-shaped muscular sac, located under the right lobe of the liver, in which bile secreted by the liver is stored until needed by the body for digestion. (BRENDA Tissue and Enzyme Source Ontology, BTO_0000493)
